# linear skin defects with multiple congenital anomalies 1

Organism: Mus musculus
Source: Alliance of Genome Resources disease annotations
Evidence codes: IEA electronic annotation

A syndromic microphthalmia characterized by unilateral or bilateral microphthalmia and linear skin defects on the face and neck in females and in utero lethality in males that has material basis in heterozygous or hemizygous mutation in the HCCS gene on chromosome Xp22.2.

Associated genes (1):
- Hccs (holocytochrome c synthetase): implicated via orthology, IEA based on HCCS (Hsa)

Identifier: DOID:0111808
Synonyms: LSDMCA1; MCOPS7; microphthalmia, dermal aplasia, and sclerocornea; microphthalmia-dermal aplasia-sclerocornea syndrome; microphthalmia with linear skin defect syndrome; microphthalmia with linear skin lesions syndrome
Parent terms: is a X-linked dominant disease; is a syndromic microphthalmia; is a MLS syndrome
